Organism: Saccharomyces cerevisiae S288C
Source: Alliance of Genome Resources disease annotations
Evidence codes: IEA electronic annotation

Associated genes (4):
- EMI2 (putative glucokinase): implicated via orthology, IEA based on GCK (Hsa), Gck (Mmu)
- GLK1 (glucokinase): implicated via orthology, IEA based on GCK (Hsa), Gck (Mmu)
- HXK1 (hexokinase 1): implicated via orthology, IEA based on GCK (Hsa), Gck (Mmu)
- HXK2 (hexokinase 2): implicated via orthology, IEA based on GCK (Hsa), Gck (Mmu)

Disease: maturity-onset diabetes of the young type 2
A maturity-onset diabetes of the young that has material basis in heterozygous mutation in the GCK gene on chromosome 7p13.
Identifier: DOID:0111100
Synonyms: maturity-onset diabetes of the young, type II; MODY2; MODY, Glucokinase-Related; MODY, type 2; MODY, type II
Parent terms: is a maturity-onset diabetes of the young
